Organism: Sus scrofa
Source: Gene Ontology annotations
Aspect: biological process
Evidence codes: IEA electronic annotation

Genes annotated directly (1):
- SLC6A2 (solute carrier family 6 member 2): involved in, IEA

Further genes annotated to more specific terms (6):
- SLC6A3 (solute carrier family 6 member 3)
- SLC29A4 (solute carrier family 29 member 4)
- MAPK15 (mitogen-activated protein kinase 15)
- SLC22A3 (solute carrier family 22 member 3)
- SLC22A1 (solute carrier family 22 member 1)
- SLC22A2 (solute carrier family 22 member 2)

GO term: catecholamine uptake
The directed movement of catecholamine into a cell.
Identifier: GO:0090493
Parent terms: is a organic hydroxy compound transport; is a nitrogen compound transport
Child terms with annotated genes: norepinephrine uptake (5); dopamine uptake (7)
